Kinase: SRPK1 (SRSF protein kinase 1)
Organism: Homo sapiens
Source: KEA3, prePPI library
Content: binding partners predicted by PrePPI

Interacting proteins (1085):
A1CF, AAK1, ABCF1, ABI1, ABL2, ABT1, ACAP2, ACIN1, ACTR2, ACVR1, ACVR1B, ACVR2A, ACVR2B, ADPRH, AGAP1, AGO2, AHCYL1, AKAP17A, AKAP8, AKT1, AKT2, AKT3, AKTIP, ALKBH3, ALYREF,
AMMECR1L, ANKRD17, AP2B1, APC, APEX1, APMAP, APP, ARAF, ARFGAP2, ARGLU1, ARHGAP12, ARHGAP26, ARK2N, ARL6IP4, ARL8A, ARRB2, ASAH1, ASAP1, ASF1A, ASF1B, ASXL1, ATAD2, ATAD2B, ATM, ATP13A1,
AURKA, AURKB, AURKC, BARD1, BCLAF1, BIRC5, BLK, BMPR1A, BMX, BRAF, BRCA1, BRF1, BRIX1, BTK, BTRC, BUB1, BUB1B, BUB3, C11orf52, C11orf87, C16orf78, C1orf35, C1QBP, C9orf72, CAB39,
CAB39L, CACNB1, CAMK1, CAMK1D, CAMK2B, CAMK2D, CAMK2G, CAMKK1, CAMKK2, CAND1, CARNMT1, CBX5, CCAR1, CCNA1, CCNA2, CCNB1, CCNB2, CCND1, CCND2, CCND3, CCNE1, CCNE2, CCNF, CCNG1, CCNT1,
CCNT2, CCT5, CD2BP2, CDC23, CDC25C, CDC27, CDC40, CDC42BPA, CDC42BPB, CDC42BPG, CDC42EP3, CDC42EP4, CDC5L, CDC7, CDK1, CDK11A, CDK11B, CDK12, CDK13, CDK14, CDK16, CDK17, CDK18, CDK2, CDK4,
CDK5, CDK6, CDK7, CDK8, CDK9, CDKL1, CDKL3, CELF1, CELF2, CELF3, CELF4, CELF5, CELF6, CENPA, CENPE, CENPF, CENPH, CENPO, CENPU, CEP135, CEP19, CHD1, CHD2, CHEK1, CHEK2,
CHERP, CHMP1A, CHTOP, CHUK, CIAO1, CIAPIN1, CILK1, CIMAP1D, CIP2A, CIT, CKAP5, CKS1B, CKS2, CLIC5, CLK1, CLK2, CLK3, CLK4, CLP1, CNBP, CNOT4, CNOT6, CNOT6L, CNOT8, COBL,
COPB1, COPE, COPS5, COQ8A, CPAP, CPEB1, CPSF3, CPSF6, CPSF7, CREB1, CREBBP, CRHR1, CRK, CRKL, CSAG1, CSK, CSNK1A1, CSNK1D, CSNK1E, CSNK1G1, CSNK1G2, CSNK1G3, CSNK2A1, CSNK2A2, CSNK2A3,
CSTF2, CSTF2T, CTCF, CTNNB1, CTR9, CUL1, CUL2, CUL3, CUL4A, CUL5, CWC15, CWC22, DAPK3, DARS1, DAW1, DAXX, DAZAP1, DAZL, DBR1, DCLK1, DCP1A, DCP2, DDB1, DDX1, DDX10,
DDX11, DDX17, DDX20, DDX21, DDX23, DDX27, DDX3X, DDX3Y, DDX46, DDX47, DDX5, DDX52, DGCR8, DHX15, DHX38, DHX8, DHX9, DIS3, DLAT, DLG1, DLGAP5, DNAJC8, DR1, DROSHA, DSCC1,
DSN1, DTL, DUS1L, DUSP6, DYRK1A, DYRK1B, DYRK2, DYRK3, DYRK4, ECM1, ECT2, EEF1G, EEF2, EFTUD2, EGFR, EIF2AK2, EIF2AK4, EIF2S1, EIF2S2, EIF3A, EIF3G, EIF3M, EIF4A1, EIF4A2, EIF4A3,
EIF4E, EIF4H, ELAVL1, ELAVL2, ELAVL4, ELP2, ELP3, EP300, EPB41L4A, EPHA3, ERBB2, ERN1, ERN2, ESR1, ESRP1, ESRP2, ESRRG, EWSR1, EZR, FAM124A, FAM76B, FARSB, FBXW7, FEN1, FER,
FERMT1, FGF1, FGF12, FGR, FHL1, FKBP3, FLOT1, FLT1, FN1, FOS, FRS2, FTSJ3, FUBP1, FUS, FYN, FZR1, G3BP1, G3BP2, GABARAP, GABARAPL1, GABPA, GAR1, GARS1, GEMIN4, GIN1,
GIT2, GNB1, GNB2, GNB4, GNB5, GNPTG, GOLGA4, GRB2, GRK1, GRK2, GRK4, GRK5, GRK6, GRSF1, GSK3A, GSK3B, GSPT1, GTF2A2, GTF2B, GTF2E1, GTF2F2, H2AX, H2AZ1, HASPIN, HBS1L,
HCK, HDAC1, HDAC2, HDGF, HEATR1, HECW2, HIPK1, HIPK2, HIPK3, HIRIP3, HJURP, HMGA1, HMGN3, HNRNPA0, HNRNPA1, HNRNPA1L2, HNRNPA2B1, HNRNPA3, HNRNPAB, HNRNPC, HNRNPD, HNRNPDL, HNRNPF, HNRNPH1, HNRNPH2,
HNRNPH3, HNRNPK, HNRNPL, HNRNPLL, HNRNPM, HNRNPR, HNRNPU, HSP90AA1, HSP90AB1, HSPA4, HSPA5, HSPA8, HTATSF1, IFI16, IFIT5, IGF2BP1, IKBKB, IKBKG, ILF3, ILK, INCENP, ING4, ING5, INSR, INTS2,
IPO11, IPO5, IPO7, IRAK1, ITCH, ITGA2, ITGA4, ITGA5, ITGAV, ITGB1, ITGB3, JAK2, JHY, JMJD6, JUN, KALRN, KARS1, KCNAB1, KCNN2, KCTD5, KDR, KHDRBS1, KIF11, KIF18A, KIF2C,
KIFC1, KIN, KNL1, KPNA1, KPNA2, KPNB1, KPTN, KRR1, KSR1, LAMC1, LARP1, LARP4, LARP4B, LARP7, LATS1, LBR, LCE3D, LCK, LEMD3, LEO1, LIMK1, LIMK2, LMTK2, LRRK2, LSM7,
LUC7L, LUC7L2, LUC7L3, LYAR, LYN, MACROH2A1, MAGEB1, MAGOH, MAK, MAOB, MAP1LC3A, MAP2K1, MAP2K2, MAP2K3, MAP2K4, MAP2K5, MAP2K6, MAP2K7, MAP3K10, MAP3K11, MAP3K2, MAP3K21, MAP3K3, MAP3K4, MAP3K5,
MAP3K7, MAP4K1, MAP4K2, MAP4K3, MAP4K4, MAP4K5, MAPK1, MAPK11, MAPK12, MAPK13, MAPK14, MAPK15, MAPK3, MAPK6, MAPK8, MAPK9, MAPKAPK2, MAPKAPK3, MAPKAPK5, MAPRE1, MARK1, MARK2, MARK3, MARK4, MAST1,
MAST2, MAST3, MASTL, MATK, MATR3, MAU2, MBNL1, MBNL2, MBNL3, MBP, MCM3AP, MCM4, MCM6, MDM2, MED1, MELK, METTL14, MKNK2, MLH1, MORF4L1, MORF4L2, MRE11, MRPL43, MRPS11, MSI2,
MSN, MTOR, MTREX, MYC, MYOD1, NAT10, NCAPD2, NCAPD3, NCAPG, NCAPH, NCBP1, NCBP2, NCBP2L, NCK2, NDC80, NDEL1, NEDD4, NEDD4L, NEK11, NEK2, NEK3, NEK4, NEK6, NEK7, NEK9,
NELFE, NFKB1, NFKBIA, NFX1, NIFK, NIM1K, NIPBL, NKAP, NKTR, NLK, NMI, NOL4L, NOL8, NONO, NOP10, NOP16, NOP2, NOVA1, NPM1, NSG1, NSL1, NSMCE4A, NSRP1, NTRK1, NUAK1,
NUAK2, NUCLEOLIN, NUDCD1, NUDT21, NUF2, NUP155, NUP205, NUP35, NUP37, NUP43, NUP98, NUS1, NUSAP1, NXT2, OCEL1, OR6B3, OSBPL9, OXSR1, PABPC1, PABPC1L, PABPC1L2A, PABPC3, PABPC4, PABPC4L, PABPC5,
PABPN1, PAICS, PAK1, PAK2, PAK3, PAK4, PAK6, PAN2, PAN3, PAPOLA, PAPOLG, PARN, PAXIP1, PBK, PCBP1, PCBP2, PCMT1, PDCD6IP, PDGFRA, PDIK1L, PDPK1, PDPK2P, PDS5A, PDS5B, PELI1,
PELI2, PEX19, PFAS, PFDN1, PFN1, PHACTR3, PHAX, PHF7, PHKG2, PIK3R1, PIM2, PIM3, PINX1, PKM, PKMYT1, PKN1, PKN2, PKN3, PLCG1, PLEKHA3, PLK1, PLK2, PLK3, PLK4, PLRG1,
PLS3, PNCK, PNN, POLA1, POLDIP3, POLR2A, POLR2B, POLR2E, POLR2F, POMK, PPARGC1A, PPIA, PPIG, PPIL1, PPIL3, PPM1G, PPP1R12A, PPP1R2, PPP2CA, PPP2R1A, PPP2R2A, PPP2R2B, PPP2R2C, PPP2R2D, PPP4R2,
PPWD1, PRKAA1, PRKAA2, PRKAB1, PRKACA, PRKACB, PRKACG, PRKAG1, PRKAR2A, PRKCA, PRKCB, PRKCD, PRKCE, PRKCG, PRKCH, PRKCI, PRKCQ, PRKCZ, PRKD3, PRKDC, PRKG1, PRKG2, PRKX, PRM1, PRMT2IP,
PRMT5, PRP4K, PRPF19, PRPF3, PRPF38A, PRPF38B, PRPF4, PRPF40A, PRPF8, PSIP1, PSKH1, PSKH2, PSMA2, PSMA3, PSMA4, PSMA7, PSMB2, PSMB5, PSMC2, PSMC4, PSMC6, PSMD1, PSMD4, PSME3, PSPC1,
PTBP1, PTBP2, PTBP3, PTCD2, PTK2, PTPN11, PTTG1, PUF60, PUS3, PXK, PYM1, R3HCC1L, RAB5A, RAB6A, RAD21, RAD23A, RAD23B, RAF1, RALA, RAN, RAVER1, RB1, RBFOX1, RBFOX2, RBL1,
RBM10, RBM11, RBM12, RBM12B, RBM14, RBM15, RBM15B, RBM17, RBM18, RBM19, RBM20, RBM22, RBM23, RBM24, RBM25, RBM26, RBM27, RBM28, RBM34, RBM38, RBM39, RBM4, RBM41, RBM42, RBM45,
RBM48, RBM4B, RBM5, RBM6, RBM7, RBM8A, RBMS1, RBMS2, RBMX, RBMX2, RBMY1A1, RBMY1B, RBMY1D, RBMY1E, RBMY1F, RBPMS, RBPMS2, RCAN1, RCAN3, RCOR1, RELA, REXO5, RHOA, RIMS4, RIOK1,
RIOK2, RIOK3, RIPK1, RIPK2, RNF216, RNGTT, RNPC3, RNPS1, ROCK1, ROCK2, RPL19, RPL22L1, RPL27A, RPL37, RPL5, RPLP0, RPS16, RPS23, RPS4X, RPS6KA1, RPS6KA2, RPS6KA3, RPS6KA4, RPS6KA6, RPS6KB1,
RPS6KB2, RPS6KC1, RPSA, RRS1, RSF1, RSRC1, RSRC2, RSRP1, RYK, SAFB, SAFB2, SANBR, SART1, SART3, SCAF11, SCAF4, SCAF8, SCYL1, SCYL2, SCYL3, SEC22B, SEC23B, SEH1L, SEPTIN7, SERBP1,
SERPINB10, SETD3, SF1, SF3A1, SF3A3, SF3B1, SF3B2, SF3B3, SF3B4, SF3B6, SFMBT1, SFN, SFPQ, SGK3, SGO1, SGO2, SIK1, SIK3, SIN3A, SIRT1, SIRT7, SKA1, SKA2, SKA3, SLAIN2,
SLBP, SLC25A5, SLC25A6, SLC4A1AP, SLF1, SLIRP, SLK, SLTM, SMAD3, SMC1A, SMC2, SMC3, SMC4, SMN1, SMNDC1, SNRNP200, SNRNP35, SNRNP40, SNRNP48, SNRNP70, SNRPB2, SNRPD1, SNRPE, SNW1, SON,
SP1, SPAG11B, SPANXN4, SPATS2, SPC25, SPDL1, SPEN, SPOP, SRC, SREK1, SRP9, SRPK1, SRPK2, SRPK3, SRRM1, SRRM2, SRSF1, SRSF10, SRSF11, SRSF12, SRSF2, SRSF3, SRSF4, SRSF5, SRSF6,
SRSF7, SRSF8, SRSF9, SSB, SSRP1, STAG1, STAG2, STAG3, STAT1, STAT3, STAU1, STK11, STK16, STK17B, STK24, STK25, STK26, STK3, STK32A, STK32B, STK32C, STK35, STK38, STK38L, STK4,
STK40, STKLD1, STMN1, STRADB, STRAP, STX16, SUB1, SUDS3, SUMO1, SUMO2, SUPT16H, SYK, SYNCRIP, SYNJ1, TAB2, TAF11, TAF15, TAF1B, TAF5, TAOK1, TAOK3, TARDBP, TARS1, TASOR2, TBCK,
TBK1, TBP, TENT4A, TEX56P, TFEB, TFG, TFRC, TGFBR1, TGS1, THOC2, THOC3, THRAP3, TIA1, TIAL1, TJP2, TLK1, TLK2, TMPO, TNFRSF10C, TNK2, TNPO1, TNRC6A, TOMM70, TOP1, TOP2A,
TOP3B, TP53, TRA2A, TRA2B, TRAF6, TRAPPC3, TRIB1, TRIB3, TRIM28, TRIM65, TRNAU1AP, TRRAP, TTBK1, TTBK2, TTK, TTN, U2AF1, U2AF1L4, U2AF2, U2SURP, UBC, UBD, UBE2E2, UBE2I, UBE2N,
UBE3A, UBQLN1, UBR4, UCKL1, UHMK1, ULK2, UPF2, UPF3A, UPF3B, URI1, USP14, USP39, USP7, USP9X, UTP14A, UTP18, UTP25, VANGL1, VAPB, VBP1, VDR, VPS4B, VRK1, VRK2, WAPL,
WASL, WBP4, WDR1, WDR12, WDR48, WDR55, WDR77, WEE1, WWOX, WWP1, WWP2, XPO1, XRN2, YBX3, YES1, YPEL2, YTHDC1, YWHAB, YWHAE, YWHAG, YWHAH, YWHAQ, YWHAZ, ZBTB38, ZCRB1,
ZMPSTE24, ZMYND11, ZMYND8, ZNF444, ZNF514, ZNF638, ZRANB2, ZRSR2, ZW10, ZWINT
